Organism: Xenopus tropicalis
Source: Gene Ontology annotations
Aspect: biological process
Evidence codes: IBA biological aspect of ancestor; IEA electronic annotation

Genes annotated directly (4):
- mmut (methylmalonyl-CoA mutase): acts upstream of or within, IEA
- sqor (sulfide quinone oxidoreductase): acts upstream of or within, IEA
- mtr (5-methyltetrahydrofolate-homocysteine methyltransferase): acts upstream of or within, IEA
- suox (sulfite oxidase): acts upstream of or within, IEA | involved in, IBA

Genes annotated directly: involved in, IBA (8):
- chst1 (carbohydrate (keratan sulfate Gal-6) sulfotransferase 1)
- chst7 (carbohydrate (N-acetylglucosamine 6-O) sulfotransferase 7)
- chst3 (carbohydrate (chondroitin 6) sulfotransferase 3)
- chst6 (carbohydrate (N-acetylglucosamine 6-O) sulfotransferase 6)
- chst4 (carbohydrate (N-acetylglucosamine 6-O) sulfotransferase 4)
- chst1l (carbohydrate sulfotransferase 1 like)
- chst5 (carbohydrate (N-acetylglucosamine 6-O) sulfotransferase 5)
- chst2 (carbohydrate (N-acetylglucosamine-6-O) sulfotransferase 2)

Further genes annotated to more specific terms (157):
acaca, acacb, acly, acnat1, acot11, acot12, acot2, acot7, acot8, acot9, acsl1, acsl3, acsl4, acsl5, acsl6, acsm3, acss1, acss2, acss2.2, adi1, ahcy, ahcyl2, apip, axin1, baat,
blmh, btd, cbs, cdo1, chac1, chac2, coasy, csad, cth, dbt, dcakd, dlat, elovl1, elovl3, elovl4, elovl5, elovl6, elovl7, enoph1, ethe1, far1, fitm2, fmo3, gcdh, gclc,
gclm, ggt1, ggt5, ggt6, ggt7, gnmt, gpx1, gsr, gss, gsta4, gstk1, gstm1, gsto1, gsto2, gstp1, gstt1, gstt1l.2, gstz1, hagh, hmgcr, hmgcs1, hpgds, lias, LOC100038305, LOC100145082,
LOC100486282, LOC100487424, LOC100488333, LOC100490385, LOC100493528, LOC100494108, LOC100496158, LOC100496940, LOC100497260, LOC100497264, LOC100497405, LOC100497423, LOC100497516, LOC100497580, LOC100497738, LOC100498051, LOC100498331, LOC100498625, LOC101730710, LOC116407545, LOC116407546, LOC116407547, LOC116407548, LOC116408197, LOC496693,
LOC779590, mat1a, mat2a, mat2b, mcee, MGC75760, mlycd, mpp2, mri1, mtap, mthfd1, mthfr, mvd, mvk, nudt8, oplah, pank1, pank2, pank3, pank4, papss1, papss2, pdha1, pdhb, pdhx,
pmvk, ppcdc, ppcs, pter, slc25a19, sucla2, suclg2, sult1a1, sult1b1, sult1c1, sult1c2, sult1c4, sult1e1, sult2a1, sult2b1, sult4a1, sult5a1, sult6b1.2, sult6b1.3, sult6b1.4, sult6b1.5, sult6b1l, thtpa, tlr12, tpk1,
tstd1, txnrd1, txnrd2, txnrd3, XB5764007, XB5850668, XB5897337

GO term: sulfur compound metabolic process
The chemical reactions and pathways involving the nonmetallic element sulfur or compounds that contain sulfur, such as the amino acids methionine and cysteine or the tripeptide glutathione.
Identifier: GO:0006790
Synonyms: sulfur metabolism; sulphur metabolic process; sulphur metabolism
Parent terms: is a metabolic process
Child terms with annotated genes: sulfur amino acid metabolic process (16); sulfate assimilation (2); acyl-CoA metabolic process (51); glutathione metabolic process (34); biotin metabolic process (1); lipoate metabolic process (1); coenzyme A metabolic process (11); sulfide oxidation (2); alkanesulfonate metabolic process (4); S-methylmethionine metabolic process (1); thiamine-containing compound metabolic process (3); sulfur compound biosynthetic process (48); sulfur compound catabolic process (14); S-adenosylmethionine metabolic process (11); 3'-phosphoadenosine 5'-phosphosulfate metabolic process (2); sulfation (32); hydrogen sulfide metabolic process (1)
